Organism: Rattus norvegicus
Source: Rat Genome Database disease ontology annotations
Evidence codes: ISO sequence orthology

Genes annotated directly (1):
- Arl6ip1 (ARL6 interacting reticulophagy regulator 1): ISO from OMIM; ISO from ClinVar PMID:16199547

Disease: hereditary spastic paraplegia 61
A hereditary spastic paraplegia that has material basis in mutation in the ARL6IP1 gene on chromosome 16p12.
Identifier: DOID:0110812
Synonyms: autosomal recessive spastic paraplegia 61; autosomal recessive spastic paraplegia type 61; spastic paraplegia-61; SPG61
Parent terms: is a autosomal recessive disease; is a hereditary spastic paraplegia
